Organism: Pseudomonas aeruginosa PAO1
Source: Gene Ontology annotations
Aspect: biological process
Evidence codes: IBA biological aspect of ancestor

Genes annotated directly (1):
- PA1090 (hypothetical protein): involved in, IBA

GO term: Mo(VI)-molybdopterin cytosine dinucleotide biosynthetic process
The chemical reactions and pathways resulting in the formation of Mo(VI)-molybdopterin cytosine dinucleotide.
Identifier: GO:1902760
Synonyms: Mo(VI)-molybdopterin cytosine dinucleotide anabolism; Mo(VI)-molybdopterin cytosine dinucleotide biosynthesis; Mo(VI)-molybdopterin cytosine dinucleotide formation; Mo(VI)-molybdopterin cytosine dinucleotide synthesis; Mo-molybdopterin-cytosine-dinucleotide cofactor biosynthetic process
Parent terms: is a Mo-molybdopterin cofactor biosynthetic process; is a nucleotide biosynthetic process
